Gene set: Ornithine
Species: Homo sapiens
Database: Harmonizome dataset MW Enzyme Metabolite Associations
Description: An alpha-amino acid that is pentanoic acid bearing two amino substituents at positions 2 and 5. (Chemical Entities of Biological Interest Ontology, CHEBI_18257)
Link: https://www.kegg.jp/entry/C00077
Set type: metabolite
Association: protein-metabolite associations from low-throughput or high-throughput metabolomics studies
Measurement: association by data aggregation

Genes (7):
- OAT (ornithine aminotransferase)
- ACY1 (aminoacylase 1)
- ARG2 (arginase 2)
- ARG1 (arginase 1)
- ODC1 (ornithine decarboxylase 1)
- OTC (ornithine transcarbamylase)
- GATM (glycine amidinotransferase)
